Organism: Mus musculus
Source: Enrichr library MGI Mammalian Phenotype 2017
Set type: genes associated with a phenotype

Genes (17):
- B4gat1 (beta-1,4-glucuronyltransferase 1)
- C9orf72 (C9orf72, member of C9orf72-SMCR8 complex)
- Cbl (Cbl proto-oncogene)
- Cd74 (CD74 antigen (invariant polypeptide of major histocompatibility complex, class II antigen-associated))
- Esr1 (estrogen receptor 1 (alpha))
- Fas (Fas cell surface death receptor)
- Hmox1 (heme oxygenase 1)
- Ifng (interferon gamma)
- Lat (linker for activation of T cells)
- Nfkbiz (nuclear factor of kappa light polypeptide gene enhancer in B cells inhibitor, zeta)
- Npy1r (neuropeptide Y receptor Y1)
- Rassf5 (Ras association (RalGDS/AF-6) domain family member 5)
- Spta1 (spectrin alpha, erythrocytic 1)
- Tnf (tumor necrosis factor)
- Traf1 (TNF receptor-associated factor 1)
- Vav1 (vav guanine nucleotide exchange factor 1)
- Zap70 (zeta-chain (TCR) associated protein kinase)

Gene list: MP:0008828 abnormal lymph node cell ratio
